Organism: Homo sapiens
Source: KEA3, KinomeScan library
Content: kinases bound by a drug in KINOMEscan assays

Kinases bound (2):
- EGFR (epidermal growth factor receptor)
- ERBB2 (erb-b2 receptor tyrosine kinase 2)

Set: Lapatinib
